Organism: Homo sapiens
Source: Harmonizome dataset Pathway Commons Protein-Protein Interactions
Set type: interacting protein
Association: protein-protein associations from low-throughput or high-throughput protein-protein interaction data
Measurement: association by data aggregation

Genes (11):
AARSD1 CACYBP HSF2 HSP90AA1 HSP90AB1 LYN MLF1 NUDC NUDCD3 SGTA STUB1

Gene list: TFDP3
transcription factor Dp family, member 3. This gene encodes a member of the DP family of transcription factors. These factors heterodimerize with E2F proteins to enhance their DNA-binding activity and promote transcription from E2F target genes. This protein functions as a negative regulator and inhibits the DNA binding and transcriptional activities of E2F factors.[provided by RefSeq, May 2010] (NCBI Entrez Gene Database, 51270)
Link: http://www.ncbi.nlm.nih.gov/gene/51270
